Phenotype: serous retina detachment
Species: Mus musculus
Database: Mouse Genome Informatics, Mammalian Phenotype annotations of single-gene genotypes
Description: a retinal detachment resulting from accumulation of fluid between the retina and retinal pigment epithelium in the absence of a retinal tear
Identifier: MP:0020442
Synonyms: exudative retina detachment; exudative retinal detachment; serous retinal detachment
Parent terms: is a retina detachment

Genes whose perturbation gives this phenotype (1):
- Prkcq (protein kinase C, theta): Prkcq<rpea1>/Prkcq<rpea1> PMID:26978024
